Organism: Macaca mulatta
Source: Gene Ontology annotations
Aspect: biological process
Evidence codes: IEA electronic annotation

Genes annotated directly (1):
- TARBP2 (TARBP2 subunit of RISC loading complex): involved in, IEA

Further genes annotated to more specific terms (7):
- DHX9 (DExH-box helicase 9)
- LARP7 (La ribonucleoprotein 7, transcriptional regulator)
- MDFIC (MyoD family inhibitor domain containing)
- HEXIM1 (HEXIM P-TEFb complex subunit 1)
- ZFP36 (ZFP36 ring finger protein)
- RSF1 (remodeling and spacing factor 1)
- UBP1 (upstream binding protein 1)

GO term: regulation of viral transcription
Any process that modulates the frequency, rate or extent of the transcription of the viral genome.
Identifier: GO:0046782
Parent terms: is a regulation of viral process
Regulates: regulates viral transcription
Child terms with annotated genes: negative regulation of viral transcription (4); positive regulation of viral transcription (3)
